NONMMUG001272
Mus musculus, miEAA, NPInter mature

microRNAs (12):
- mmu-miR-107-3p
- mmu-miR-135b-5p
- mmu-miR-135a-5p
- mmu-miR-370-3p
- mmu-miR-199b-5p
- mmu-miR-96-5p
- mmu-miR-182-5p
- mmu-miR-199a-5p
- mmu-miR-149-5p
- mmu-miR-103-3p
- mmu-miR-99a-5p
- mmu-miR-6240
